Organism: Homo sapiens
Source: xCell

Signature 1 from FANTOM (125):
- ACBD3 (acyl-CoA binding domain containing 3)
- AGGF1 (angiogenic factor with G-patch and FHA domains 1)
- AGPS (alkylglycerone phosphate synthase)
- AMHR2 (anti-Mullerian hormone receptor type 2)
- ANXA1 (annexin A1)
- ANXA11 (annexin A11)
- ARHGEF12 (Rho guanine nucleotide exchange factor 12)
- ATP6V1C1 (ATPase H+ transporting V1 subunit C1)
- ATXN10 (ataxin 10)
- ATXN2L (ataxin 2 like)
- BAHD1 (bromo adjacent homology domain containing 1)
- BAIAP2 (BAR/IMD domain containing adaptor protein 2)
- BET1L (Bet1 golgi vesicular membrane trafficking protein like)
- BMPR1A (bone morphogenetic protein receptor type 1A)
- BTBD7 (BTB domain containing 7)
- BTK (Bruton tyrosine kinase)
- C3AR1 (complement C3a receptor 1)
- C8G (complement C8 gamma chain)
- CASP10 (caspase 10)
- CD22 (CD22 molecule)
- CD33 (CD33 molecule)
- CD84 (CD84 molecule)
- CDC16 (cell division cycle 16)
- CHD9 (chromodomain helicase DNA binding protein 9)
- CMA1 (chymase 1)
- CPA3 (carboxypeptidase A3)
- CPAP (centrosome assembly and centriole elongation protein)
- CPSF1 (cleavage and polyadenylation specific factor 1)
- CTDSP1 (CTD small phosphatase 1)
- CTR9 (CTR9 component of Paf1/RNA polymerase II complex)
- CTSG (cathepsin G)
- DCLRE1B (DNA cross-link repair 1B)
- DEPDC5 (DEP domain containing 5, GATOR1 subcomplex subunit)
- DIAPH1 (diaphanous related formin 1)
- DNAJC13 (DnaJ heat shock protein family (Hsp40) member C13)
- DNAJC28 (DnaJ heat shock protein family (Hsp40) member C28)
- DR1 (down-regulator of transcription 1)
- ESYT1 (extended synaptotagmin 1)
- FAM120A (family with sequence similarity 120 member A)
- FBXO11 (F-box protein 11)
- FBXO38 (F-box protein 38)
- GATA1 (GATA binding protein 1)
- HDC (histidine decarboxylase)
- HIBCH (3-hydroxyisobutyryl-CoA hydrolase)
- HPGDS (hematopoietic prostaglandin D synthase)
- HRH4 (histamine receptor H4)
- HSPH1 (heat shock protein family H (Hsp110) member 1)
- IFT27 (intraflagellar transport 27)
- IL5 (interleukin 5)
- IL5RA (interleukin 5 receptor subunit alpha)
- ITGA2B (integrin subunit alpha 2b)
- KCNJ5 (potassium inwardly rectifying channel subfamily J member 5)
- KLRG1 (killer cell lectin like receptor G1)
- KRT1 (keratin 1)
- LAX1 (lymphocyte transmembrane adaptor 1)
- LCP2 (lymphocyte cytosolic protein 2)
- LRIG2 (leucine rich repeats and immunoglobulin like domains 2)
- LTC4S (leukotriene C4 synthase)
- LYL1 (LYL1 basic helix-loop-helix family member)
- MAGT1 (magnesium transporter 1)
- MAP3K7 (mitogen-activated protein kinase kinase kinase 7)
- MBOAT7 (membrane bound acylglycerophosphatidylinositol O-acyltransferase MBOAT7)
- MPIG6B (megakaryocyte and platelet inhibitory receptor G6b)
- MRPS28 (mitochondrial ribosomal protein S28)
- MS4A2 (membrane spanning 4-domains A2)
- MTR (5-methyltetrahydrofolate-homocysteine methyltransferase)
- NBAS (NBAS subunit of NRZ tethering complex)
- NDST2 (N-deacetylase and N-sulfotransferase 2)
- NTRK1 (neurotrophic receptor tyrosine kinase 1)
- OSBP (oxysterol binding protein)
- OSBPL9 (oxysterol binding protein like 9)
- P2RX1 (purinergic receptor P2X 1)
- PABPC4 (poly(A) binding protein cytoplasmic 4)
- PAK2 (p21 (RAC1) activated kinase 2)
- PDE4A (phosphodiesterase 4A)
- PIK3R2 (phosphoinositide-3-kinase regulatory subunit 2)
- POLR2A (RNA polymerase II subunit A)
- PPP3R1 (protein phosphatase 3 regulatory subunit B, alpha)
- PRG2 (proteoglycan 2, pro eosinophil major basic protein)
- PRKAR1A (protein kinase cAMP-dependent type I regulatory subunit alpha)
- PTGDR (prostaglandin D2 receptor)
- PTGER3 (prostaglandin E receptor 3)
- RAD23B (RAD23 nucleotide excision repair protein B)
- REM1 (RRAD and GEM like GTPase 1)
- RENBP (renin binding protein)
- RGS11 (regulator of G protein signaling 11)
- RGS13 (regulator of G protein signaling 13)
- RNF103 (ring finger protein 103)
- RXRB (retinoid X receptor beta)
- SERINC3 (serine incorporator 3)
- SIGLEC6 (sialic acid binding Ig like lectin 6)
- SIGLEC7 (sialic acid binding Ig like lectin 7)
- SIGLEC8 (sialic acid binding Ig like lectin 8)
- SLC18A2 (solute carrier family 18 member A2)
- SNRNP70 (small nuclear ribonucleoprotein U1 subunit 70)
- SNUPN (snurportin 1)
- SNX5 (sorting nexin 5)
- SOS2 (SOS Ras/Rho guanine nucleotide exchange factor 2)
- SPAG8 (sperm associated antigen 8)
- STAM (signal transducing adaptor molecule)
- STAP1 (signal transducing adaptor family member 1)
- SYPL1 (synaptophysin like 1)
- TADA2A (transcriptional adaptor 2A)
- TAL1 (TAL bHLH transcription factor 1, erythroid differentiation factor)
- TEC (tec protein tyrosine kinase)
- THRAP3 (thyroid hormone receptor associated protein 3)
- TIPRL (TOR signaling pathway regulator)
- TPSAB1 (tryptase alpha/beta 1)
- TRIM32 (tripartite motif containing 32)
- TTC17 (tetratricopeptide repeat domain 17)
- U2AF2 (U2 small nuclear RNA auxiliary factor 2)
- UPF2 (UPF2 regulator of nonsense mediated mRNA decay)
- USP10 (ubiquitin specific peptidase 10)
- USP48 (ubiquitin specific peptidase 48)
- WDR46 (WD repeat domain 46)
- ZBTB1 (zinc finger and BTB domain containing 1)
- ZBTB7A (zinc finger and BTB domain containing 7A)
- ZKSCAN3 (zinc finger with KRAB and SCAN domains 3)
- ZMYM1 (zinc finger MYM-type containing 1)
- ZMYM4 (zinc finger MYM-type containing 4)
- ZNF212 (zinc finger protein 212)
- ZNF264 (zinc finger protein 264)
- ZNF426 (zinc finger protein 426)
- ZNF471 (zinc finger protein 471)
- ZNF549 (zinc finger protein 549)

Signature 2 from FANTOM (99):
PABPC4, RENBP, PRG2, ARHGEF12, LTC4S, TADA2A, USP48, ATP6V1C1, OSBP, CPA3, CD84, SNRNP70, CPSF1, SNUPN, ATXN10, ANXA11, SERINC3, NDST2, BET1L, MPIG6B, CPAP, AGPS, TAL1, DR1, USP10,
ZBTB1, FAM120A, CTSG, AMHR2, SIGLEC8, SIGLEC7, BTBD7, SYPL1, C8G, ZKSCAN3, RNF103, LAX1, PPP3R1, CD22, HPGDS, KRT1, TEC, LCP2, ZNF549, SIGLEC6, HSPH1, U2AF2, ANXA1, IL5, RGS11,
CTR9, RXRB, WDR46, NBAS, UPF2, PAK2, P2RX1, PIK3R2, ATXN2L, HRH4, DCLRE1B, ITGA2B, ACBD3, DNAJC13, MTR, C3AR1, TIPRL, OSBPL9, CASP10, CHD9, PTGER3, BMPR1A, STAM, ZNF264, KCNJ5,
TPSAB1, BAIAP2, MBOAT7, BTK, NTRK1, DEPDC5, LYL1, STAP1, DIAPH1, KLRG1, IFT27, CTDSP1, HDC, RGS13, CDC16, SLC18A2, MAP3K7, MS4A2, REM1, GATA1, ESYT1, SNX5, PRKAR1A, POLR2A

Signature 3 from FANTOM (68):
- ACBD3 (acyl-CoA binding domain containing 3)
- AGPS (alkylglycerone phosphate synthase)
- AMHR2 (anti-Mullerian hormone receptor type 2)
- ANXA1 (annexin A1)
- ANXA11 (annexin A11)
- ATXN2L (ataxin 2 like)
- BET1L (Bet1 golgi vesicular membrane trafficking protein like)
- BMPR1A (bone morphogenetic protein receptor type 1A)
- BTK (Bruton tyrosine kinase)
- C3AR1 (complement C3a receptor 1)
- C8G (complement C8 gamma chain)
- CASP10 (caspase 10)
- CD22 (CD22 molecule)
- CPA3 (carboxypeptidase A3)
- CPSF1 (cleavage and polyadenylation specific factor 1)
- CTR9 (CTR9 component of Paf1/RNA polymerase II complex)
- CTSG (cathepsin G)
- DCLRE1B (DNA cross-link repair 1B)
- DEPDC5 (DEP domain containing 5, GATOR1 subcomplex subunit)
- DIAPH1 (diaphanous related formin 1)
- FAM120A (family with sequence similarity 120 member A)
- GATA1 (GATA binding protein 1)
- HDC (histidine decarboxylase)
- HPGDS (hematopoietic prostaglandin D synthase)
- HRH4 (histamine receptor H4)
- HSPH1 (heat shock protein family H (Hsp110) member 1)
- IFT27 (intraflagellar transport 27)
- IL5 (interleukin 5)
- ITGA2B (integrin subunit alpha 2b)
- KLRG1 (killer cell lectin like receptor G1)
- KRT1 (keratin 1)
- LAX1 (lymphocyte transmembrane adaptor 1)
- LTC4S (leukotriene C4 synthase)
- LYL1 (LYL1 basic helix-loop-helix family member)
- MBOAT7 (membrane bound acylglycerophosphatidylinositol O-acyltransferase MBOAT7)
- MPIG6B (megakaryocyte and platelet inhibitory receptor G6b)
- MS4A2 (membrane spanning 4-domains A2)
- NBAS (NBAS subunit of NRZ tethering complex)
- NDST2 (N-deacetylase and N-sulfotransferase 2)
- NTRK1 (neurotrophic receptor tyrosine kinase 1)
- OSBP (oxysterol binding protein)
- OSBPL9 (oxysterol binding protein like 9)
- P2RX1 (purinergic receptor P2X 1)
- PABPC4 (poly(A) binding protein cytoplasmic 4)
- PAK2 (p21 (RAC1) activated kinase 2)
- PIK3R2 (phosphoinositide-3-kinase regulatory subunit 2)
- PRG2 (proteoglycan 2, pro eosinophil major basic protein)
- PTGER3 (prostaglandin E receptor 3)
- REM1 (RRAD and GEM like GTPase 1)
- RENBP (renin binding protein)
- RGS11 (regulator of G protein signaling 11)
- RGS13 (regulator of G protein signaling 13)
- RXRB (retinoid X receptor beta)
- SIGLEC6 (sialic acid binding Ig like lectin 6)
- SIGLEC8 (sialic acid binding Ig like lectin 8)
- SLC18A2 (solute carrier family 18 member A2)
- SNRNP70 (small nuclear ribonucleoprotein U1 subunit 70)
- SNX5 (sorting nexin 5)
- STAP1 (signal transducing adaptor family member 1)
- TADA2A (transcriptional adaptor 2A)
- TAL1 (TAL bHLH transcription factor 1, erythroid differentiation factor)
- TIPRL (TOR signaling pathway regulator)
- TPSAB1 (tryptase alpha/beta 1)
- U2AF2 (U2 small nuclear RNA auxiliary factor 2)
- UPF2 (UPF2 regulator of nonsense mediated mRNA decay)
- USP10 (ubiquitin specific peptidase 10)
- WDR46 (WD repeat domain 46)
- ZKSCAN3 (zinc finger with KRAB and SCAN domains 3)

Cell type: Mast cells
